Organism: Danio rerio
Source: Gene Ontology annotations
Aspect: cellular component
Evidence codes: IBA biological aspect of ancestor; ISS sequence or structural similarity

Genes annotated directly (3):
- klhdc8b (kelch domain containing 8B): is active in, IBA
- rbm44 (RNA binding motif protein 44): located in, ISS
- unc119a1 (unc-119 lipid binding chaperone a1): is active in, IBA

GO term: intercellular bridge
A direct connection between the cytoplasm of two cells that is formed following the completion of cleavage furrow ingression during cell division. They are usually present only briefly prior to completion of cytokinesis. However, in some cases, such as the bridges between germ cells during their development, they become stabilised.
Identifier: GO:0045171
Parent terms: is a cellular anatomical structure
